Set: Human rhinovirus A28 3D (polymerase)
Species: Homo sapiens
Database: Enrichr library Virus-Host PPI P-HIPSTer 2020
Set type: human proteins that interact, or are predicted to interact, with a virus or viral protein
Resource: http://phipster.org/

Genes (11):
TP53 CUL1 GRB2 YWHAZ HBM STAT3 UBC APP SUMO2 CDK2 CUL3
